Organism: Mus musculus (genes given as human orthologs)
Source: Harmonizome dataset MPO Gene-Phenotype Associations
Set type: phenotype
Association: gene-phenotype associations from phenotyping studies of knockout mice
Measurement: association by various assays depending on phenotype

Genes (203):
ABCA12, ABCG2, ABHD5, ACKR2, ADAM17, AHR, ALOX12, ALOX12B, ALOX15, ALOXE3, ARIH2, ARL6IP5, ATP7A, BCL11B, BLMH, BRCA1, CACNA1C, CARD11, CASP14, CASP3, CD109, CD151, CD44, CD47, CDH5,
CDKN1A, CDKN1B, CDKN2A, CEBPB, CERS3, CHST14, CHUK, CLDN1, CLIC4, CLPP, COL14A1, COL5A1, COL5A2, CST6, CTNNA1, CTSE, CTSV, CYLD, CYP26B1, CYP27B1, CYSLTR2, DACT2, DCN, DDB2, DGAT2,
DGKD, DIAPH1, DPT, DSC1, DSE, DSG4, E2F1, ELOVL1, ELOVL3, ELOVL4, EPPK1, ERCC2, ERCC5, ERCC6, ERCC8, EREG, ESR2, F2RL1, FABP5, FADS2, FASLG, FBN1, FECH, FERMT1, FLG,
FOXO3, FOXP3, FTO, GAB1, GADD45A, GATA1, GJA1, GRHL3, HIC1, HMGN1, IFNG, IKBKG, IL17C, IL17RA, IL17RE, IL1RN, IL36RN, IL4, ILK, IRF2, IRF6, ITGB1, ITGB2, ITGB3, ITGB4,
JAK1, JDP2, JUP, KDF1, KITLG, KLF10, KLF4, KRT1, KRT10, KRT14, KRT16, KRT9, LAMC2, LGR4, LORICRIN, LOX, LRIG1, LTC4S, LUM, MAP3K6, MC1R, MEFV, MIA3, MIR205, MME,
MPZL3, MTA2, NDFIP1, NFKBIA, NFKBIZ, NLRP3, NOS2, NSMAF, OED, OGN, OVOL1, PAQR3, PKP3, PLCG2, PLEC, POLB, POLH, PPARD, PPM1A, PPP1R13L, PRSS8, PSTPIP2, PTGES3, PTPN6, RAG1,
RAG2, RARG, RASSF9, REL, RELB, RO60, ROBO4, SAV1, SCARA5, SCARF1, SCD, SFN, SGPP1, SH3BP2, SHARPIN, SHH, SLC27A4, SLC30A4, SMAD3, SOCS1, SPINK5, ST14, STAT6, TAX1BP1, TBK1,
TGFB1, TGM1, TGM3, THBS1, THBS2, TINF2, TMEM79, TNF, TNFRSF1A, TNXB, TOM1L2, TOP3B, TP53, TP63, TRAF3IP2, TREX1, TREX2, TRIM21, TRPV3, TRPV4, TYR, UROS, VDR, WDR1, WDR48,
XPC, ZDHHC21, ZFP36

Gene list: abnormal skin physiology
any functional anomaly of the membranous protective covering of the body (Mammalian Phenotype Ontology, MP_0005501)
Link: http://www.informatics.jax.org/searches/Phat.cgi?id=MP:0005501
